Organism: Mus musculus
Source: miEAA, GO Annotations indirect mature

microRNAs (18):
mmu-miR-1187, mmu-miR-185-5p, mmu-miR-24-3p, mmu-miR-297a-5p, mmu-miR-3473a, mmu-miR-466a-5p, mmu-miR-466d-5p, mmu-miR-466e-5p, mmu-miR-466h-5p, mmu-miR-466i-5p, mmu-miR-466j, mmu-miR-466k, mmu-miR-466l-5p, mmu-miR-466m-5p, mmu-miR-466n-5p, mmu-miR-466p-5p, mmu-miR-669m-5p, mmu-miR-882

microRNA set: negative regulation of gastric acid secretion (GO:0060455)
